Gene list: MP_INCREASED_MITOCHONDRIAL_NUMBER
Species: Mus musculus
Database: MSigDB 2026.2.Mm, Mammalian Phenotype Ontology
Description: greater than normal number of the cellular organelles responsible for energy production
Exact source: MP:0011628

Members (18):
- 2500002B13Rik (RIKEN cDNA 2500002B13 gene)
- Bud23 (BUD23, rRNA methyltransferase and ribosome maturation factor)
- Chchd10 (coiled-coil-helix-coiled-coil-helix domain containing 10)
- Cryba1 (crystallin, beta A1)
- Dhtkd1 (dehydrogenase E1 and transketolase domain containing 1)
- Esrrg (estrogen-related receptor gamma)
- Fxn (frataxin)
- Gt(ROSA)26Sor (gene trap ROSA 26, Philippe Soriano)
- Klhl31 (kelch-like 31)
- Mrs2 (MRS2 magnesium transporter)
- Mterf2 (mitochondrial transcription termination factor 2)
- Npl (N-acetylneuraminate pyruvate lyase)
- Opa1 (OPA1, mitochondrial dynamin like GTPase)
- Pex11b (peroxisomal biogenesis factor 11 beta)
- Rangrf (RAN guanine nucleotide release factor)
- Serac1 (serine active site containing 1)
- Top1mt (DNA topoisomerase 1, mitochondrial)
- Trp53inp1 (transformation related protein 53 inducible nuclear protein 1)
